# StemCell_Qi03_534genes

Organism: Homo sapiens
Source: GeneSigDB
Tissue: Stem Cell
Study organism: Human
Platform: affy_HuGeneFL
Source paper: PMID 12631704, table11

Table 1. List of genes differentially expressed during osteoblast differentiation (P value </=0.05  ratio >/= 2 or </= 0.5)

Genes (477):
AANAT, ABCE1, ACADS, ACKR1, ACLY, ACTB, ACTN3, ACTR1A, ADAM12, ADAM9, ADH1B, ADH4, ADM, ADORA2B, AGA, AGPAT1, AHSA1, AHSG, AK2, AKAP12, AKR1C1, AKR1C3, AKT2, ALDH4A1, ALPI,
AMFR, AMT, AMY2A, ANAPC7, ANXA5, AOC3, APOC2, APOD, APP, ARF4, ARHGDIB, ARHGEF16, ARID5A, ARL1, ARPC2, ARPC5, ARSA, ASGR1, ASGR2, ATP1A1, ATP2A2, ATP5MC1, ATP5PB, ATXN3, BASP1,
BCR, BET1, BNIP3, BRF1, BRINP1, BTF3, BTG1, BTG2, C1R, C5, CA12, CA4, CACNB3, CACNG1, CALM1, CALR, CANX, CAP1, CAPN1, CAPN2, CASP4, CAV1, CAV2, CCIN, CCL13,
CCL19, CCL25, CCT3, CCT6A, CD83, CDC123, CDC42EP1, CDK1, CDK13, CDK18, CELA2A, CGB5, CHD3, CHERP, CHRNA4, CHST1, CKS2, CLDN5, CLEC3B, CLNS1A, CLPS, CLTCL1, CNTN2, COL11A2, COL14A1,
COL16A1, COL18A1, COL1A2, COL5A2, COL7A1, COMP, COMT, COPB1, COPB2, COX7A2L, CPA1, CRABP1, CRYAB, CRYZ, CTSA, CTSH, CTSK, CXCL10, CXCL8, CYC1, CYCS, CYP1B1, CYP27A1, CYP2C9, DAD1,
DAP3, DDOST, DDX17, DDX21, DEAF1, DENND2B, DKC1, DLC1, DLST, DNAJC10, DNAJC4, DNM1, DNM2, DTNB, DTYMK, DUSP6, DUSP8, DYNLL1, DYRK2, E2F1, EBNA1BP2, EBP, ECH1, EDNRB, EHMT2,
EIF2S1, ELOC, EMX1, ENO2, EPHB2, EPHB6, EPHX1, EPOR, EPS15, ERCC2, ERF, EVPL, EXT1, F10, FASN, FBLN1, FBXO46, FBXW2, FGF7, FKBP1A, FMO3, FMOD, FUBP1, FXYD1, GAA,
GABRB1, GAK, GALT, GAPDH, GAS6, GATA1, GATA3, GCSH, GFAP, GGT1, GJA1, GLIPR1, GLO1, GMFB, GNAT1, GNLY, GPAA1, GRN, GRSF1, GTF2F2, GTF2H3, GTPBP6, GYPE, H1-0, H1-2,
H2AB3, H4C15, HADHA, HBZ, HCFC1R1, HCRTR1, HDAC2, HEXA, HFE, HIF1A, HMGA1, HMGB1, HMGN3, HNMT, HNRNPA1, HNRNPAB, HOXB6, HPD, HPRT1, HSP90B1, HSPB2, HYAL3, ID3, IFI30, IFITM1,
IGHD, IL11RA, IL33R, IMPA2, IMPDH1, ING1, INPP1, IRF7, IRS1, IRX5, ISLR, ITGA3, ITGAL, ITGAX, ITPK1, JDP2, JUND, KARS1, KCNAB2, KCNB1, KCNQ1, KDELR1, KDELR2, KHSRP, KLF1,
KLF6, KPNA2, KPNA3, KPNB1, KRT10, LAD1, LCAT, LCN2, LDB2, LDHA, LFNG, LIMK1, LOXL2, LPAR2, LRRC23, LTBP1, LYPD1, MAD2L1, MAN2A1, MAN2A2, MAN2C1, MAP2K5, MAPK7, MAPKAPK2, MAPRE3,
MARCO, MB, MDH1, MFGE8, MFNG, MMP17, MMP19, MMP2, MNAT1, MT1E, MVD, MX1, MXD4, MYBPH, MYC, MYLK, MYO1B, NCOR2, NDUFS4, NECTIN1, NID2, NME1, NMT1, NNMT, NOP56,
NOVA2, NPFF, NPM1, NR1H2, NR3C2, NRAP, NRGN, NSF, NT5E, ODC1, P4HA1, PAH, PAICS, PARD6A, PATJ, PCK2, PCNA, PDE1A, PDGFRA, PEA15, PER1, PFKP, PFN2, PGA3, PGK1,
PHF1, PLAT, PLCB2, PLOD2, PLP2, PLTP, PNP, POLD1, POLR1C, POLR2B, POMZP3, POU2F1, PPIF, PPIL2, PPP1R1A, PPY, PRDX3, PROZ, PRSS8, PSMC1, PSMC2, PSMD2, PSMD8, PTGES3, PTH1R,
PTP4A1, PWP2, PXN, RAB7A, RAC2, RALY, RARRES2, RBM12, RBMS1, REEP5, RFXAP, RGPD6, RPS28, RPS29, RRM1, RRM2, RTCA, RTN1, S100A10, SAT1, SCAMP3, SCARB1, SCNN1A, SEPTIN4, SEPTIN5,
SEPTIN7, SERPINA5, SERPINB2, SERPINB9, SERPING1, SET, SF3A1, SH3BP2, SH3GL1, SHOX2, SLC16A2, SLC19A1, SLC25A1, SLC25A5, SLC35A2, SLC35B1, SLC5A3, SLC67A1, SLC6A8, SLC7A2, SMARCC1, SMARCD2, SMPD1, SNAP25, SNRPD1,
SNRPE, SOCS1, SOCS2, SOCS3, SOD1, SORBS3, SORD, SORL1, SOX12, SOX4, SPAG11A, SPARC, SPATA2L, SPRR1B, SPRR2C, SRP54, SRPRA, SRSF1, SRSF9, SSR1, STAR, STAT1, STMN1, STOM, SULT1A4,
SUMO1, SYK, SYNGR1, SYT5, TAF15, TAF4, TAPBP, TBXA2R, TCERG1, TCOF1, TFPI, TFPI2, TH, THBS1, THPO, TIMM17A, TLE3, TM4SF1, TM4SF5, TM9SF2, TNFRSF11B, TNFRSF25, TNFRSF8, TNFSF13, TP53I3,
TPD52L2, TPI1, TRAIP, TRAM1, TRDMT1, TRIM32, TRPV6, TSC22D3, TUBB4B, TXNDC9, TYROBP, UBE2C, UBE2V2, UFD1, UGCG, USP14, VAV2, VCAM1, VDAC1, VIM, VWF, XRCC5, YWHAE, ZER1, ZMYND8,
ZNF133, ZNF177
